microRNA set: negative regulation of natural killer cell mediated cytotoxicity (GO:0045953)
Species: Mus musculus
Database: miEAA, GO Annotations indirect mature

microRNAs (37):
- mmu-miR-9-5p
- mmu-miR-425-5p
- mmu-miR-1894-5p
- mmu-miR-466j
- mmu-miR-125b-5p
- mmu-miR-194-5p
- mmu-miR-340-5p
- mmu-miR-466n-5p
- mmu-miR-466i-5p
- mmu-miR-592-5p
- mmu-miR-466h-5p
- mmu-miR-466i-3p
- mmu-miR-362-3p
- mmu-miR-669j
- mmu-miR-466f-5p
- mmu-miR-122-5p
- mmu-miR-141-3p
- mmu-miR-669n
- mmu-miR-466p-5p
- mmu-miR-24-3p
- mmu-miR-466a-5p
- mmu-miR-466d-5p
- mmu-miR-329-3p
- mmu-let-7b-5p
- mmu-miR-466m-5p
- mmu-miR-466e-5p
- mmu-miR-181a-5p
- mmu-miR-1187
- mmu-miR-615-5p
- mmu-miR-1198-5p
- mmu-miR-200a-3p
- mmu-miR-669i
- mmu-miR-466l-5p
- mmu-miR-669m-5p
- mmu-miR-448-3p
- mmu-miR-511-3p
- mmu-miR-466k
